Phenotype: chemical compound accumulation: increased (3',5'-cyclic AMP)
Species: Candida albicans SC5314
Database: Candida Genome Database phenotype annotations
Parent terms: is a chemical compound accumulation: increased

Genes whose perturbation gives this phenotype (2):
- PDE1 (3',5'-cyclic-nucleotide phosphodiesterase PDE1): null, homozygous diploid, classical genetics, after glucose addition to glucose-starved cells PMID:20558315
- PDE2 (3',5'-cyclic-nucleotide phosphodiesterase): null, homozygous diploid, classical genetics PMID:14523128
